SCRT2 (scratch family transcriptional repressor 2)
Homo sapiens, ChEA3 tissue library, urinary

Content: genes co-expressed with the factor in samples of this tissue

Co-expressed genes (300):
OR52K3P, CYCSP20, RBPJP6, FAM8A3P, UBA52P3, KLF2P3, TRIM60P19, OR10W1, KRTAP10-4, PLSCR5, TUBBP11, HNRNPCP10, HNF4GP1, CBX3P6, RP11-569A2.2, ATP5F1AP4, RP1-81D8.5, RPL31P40, HLA-U, RPL7P43, ICE2P2, RP11-219I21.1, LA16C-3G11.7, RP11-350J20.9, RPL7AP69,
RP11-848D3.4, RSL24D1P9, CCDC182, RP11-282M16.1, CA7, RP11-219G17.6, RP11-963H1.1, ATP5MKP1, CALM2P2, CEP295NL, RP4-663N10.2, PPP1R2P5, BCRP6, RP1-138B7.6, RP11-430C1.2, EIF4EP5, KRT8P5, MYL6P5, SEPTIN7P7, RP11-629B11.4, RP11-613M5.1, HCG4P3, AC090804.1, COX4I1P1, TUBBP8,
RP11-93O17.1, ZNF736P10Y, SHC1P1, RP11-815J4.5, RP11-101P17.14, RP13-157F18.2, RP11-558O12.1, RP1-28C20.1, CTD-3018O17.6, CALM2P3, RP11-553L6.3, NXNP1, RP11-419M24.4, RPS6P7, RP11-384B12.2, CNN2P10, GYG1P3, RPL37P25, CCNQP3, RP11-12M9.4, KRT18P43, RP11-548K12.2, BMPR1AP1, RP11-352B15.5, R3HDM2P2,
RP11-253I19.4, CLIC4P1, VEGFD, SERPINH1P1, YWHAQP7, PPATP1, DNAJB1P1, RP11-119H12.4, MAPRE1P1, IL27, USP9YP13, BRWD1P1, SRPK2P1, AC097533.1, KRTAP10-10, RP11-172C16.4, THAP12P2, RP5-972B16.2, GDF10, CTD-2132H18.3, PRDX2P1, CSNK1A1L, RP11-97C18.1, RPL7AP72, RP11-368M16.6,
RP11-240E2.2, RP11-351I24.3, AC079150.2, CACNG3, ATP2B3, DNAJA1P6, EIF4A2P4, AC007677.2, DYNLL1P3, RP11-216M21.8, MSNP1, TBCAP1, PHB1P10, TGIF1P1, CTB-158E9.2, RP11-416L21.2, RP11-615I2.3, BSX, B3GNT2P1, C1DP4, KRT8P10, UROC1, RP11-164N20.2, BIRC8, RP5-908D6.1,
UBE2Q2P10, NPM1P6, NUTF2P7, HMGA1P6, CDV3P1, FKBP1C, CRIP3, SDC4P, PTP4A1P2, TUBB8P6, PRR13P4, GLP1R, RP11-158N24.1, RP11-385M4.2, ANP32BP1, SLC2A14, RP3-432I18.1, RP11-98H4.4, RP11-58K22.2, RP13-313G19.2, SERBP1P6, CTD-2315A10.1, ATP5F1AP1, RP11-164H5.1, CTNNA1P1,
RBMY2FP, HMGA1P8, CTB-23I7.2, CFL1P4, UBE2Q2P9, RP11-986E7.2, ACTBP11, AC018442.1, LA16C-60G3.7, PKMP4, RP11-411B10.8, GAPDHP31, ZNF648, KRT8P4, VEZF1P1, PRPF38AP1, GVINP1, RP11-676M6.1, AD000091.3, CAP1P2, THUMPD3P1, ATP4A, ACTG1P17, MTND1P26, RP3-467N11.2,
IL3, RP11-643G16.3, RP11-342M1.7, RP11-673E1.3, RP11-3M1.3, RPL21P41, UBBP3, POTEJ, RP6-204F4.2, EEF1B2P6, BTBD10P1, RP11-572M11.2, AC007899.3, DCAF8L2, CTD-2501O3.2, RP1-319M7.2, AC008265.2, PRKAR1AP1, AC111200.7, ME2P1, CTA-714B7.4, MYL6P2, CDK5P1, ATP5MC2P1, RP11-154D3.1,
FBXO40, ACTBL2, CHCHD4P4, RP11-538P18.1, UBBP1, RPS26P2, USP8P1, ACTG1P21, AC104131.1, RP11-295H24.3, RP11-597A11.3, RP11-82H13.2, RP11-12P19.2, RP11-147K6.2, RP11-446E9.1, AC004899.3, WASF4P, NPM1P43, RP11-126D17.1, RPS4XP17, ELL2P1, OLA1P1, AC005795.1, RP11-672L10.5, RP11-157J24.1,
KRT89P, RPS4XP19, ALDOAP2, RP13-93L13.2, RPS3AP22, RP11-744H18.1, AC009502.1, RP11-536C10.11, PHOX2A, SLC6A7, RP11-30M20.1, RPL41P1, PTMAP1, RP4-580O19.2, RPL30P14, RP11-73B8.2, AC125238.2, CTC-512J14.7, AC005534.6, RP11-137N23.1, B3GAT3P1, RP11-325O24.2, DNAJC8P1, TUBB8P9, RP3-481A17.1,
NDUFB5P1, CTC-756D1.1, AC013470.6, HPRT1P3, RP11-168J18.6, NUCLEOLINP2, UBE2HP1, AC079248.1, RP1-191J18.65, RANP5, MYH6, RANP3, MT1P3, RP11-574M7.2, RP11-23F23.3, RP3-406A7.3, CDC27P2, KRT18P4, RP11-514O12.4, SEPTIN7P8, RANP4, RPS20P35, RP11-641A6.5, RPS4XP10, POLD2P1,
PKMP2, CTD-2343P13.1, ATP2B2, NPM1P52, AC009413.2, RP11-666O2.5, LRRC3B, RP11-136G2.1, ALDOAP1, TRIM34, PTMAP2, HS6ST1P1, MTRNR2L13, RP1-22N22.1, RP11-30K9.7, CTBP2P7, HNRNPKP3, RPL34P33, RP5-854E16.2, SDAD1P2, RP11-74E24.2, RP11-344L21.1, DNAJA1P3, POTEKP, FCF1P4
